Organism: Drosophila melanogaster
Source: Alliance of Genome Resources disease annotations
Evidence codes: IEA electronic annotation

Associated genes (1):
- S1P (Site-1 protease): implicated via orthology, IEA based on MBTPS1 (Hsa)

Disease: spondyloepiphyseal dysplasia Kondo-Fu type
A spondyloepiphyseal dysplasia that has material basis in homozygous or compound heterozygous mutation in the MBTPS1 gene on chromosome 16q23.3-q24.1.
Identifier: DOID:0112283
Synonyms: MBTPS1-RELATED CONDITION; SEDKF; SED with elevated blood lysosomal enzymes
Parent terms: is a autosomal recessive disease; is a spondyloepiphyseal dysplasia
